Organism: Mus musculus
Source: Mouse Genome Informatics, Mammalian Phenotype annotations of single-gene genotypes

Genes whose perturbation gives this phenotype (1):
- Pramel1 (PRAME like 1): Pramel1<em1Liuw>/Pramel1<em1Liuw> PMID:37781892

Phenotype: decreased male germ cell apoptosis
decrease in the number of male germ cells undergoing programmed cell death
Identifier: MP:0031475
Synonyms: reduced male germ cell apoptosis
Parent terms: is a abnormal male germ cell apoptosis
